Organism: Homo sapiens
Source: Harmonizome dataset PFOCR Pathway Figure Associations 2024
Set type: pathway
Association: protein-pathway associations extracted from figures in published literature
Measurement: association by literature curation

Genes (15):
ME1, CPS1, ASL, CIT, ACY1, OAT, SIRT5, MAL, GLS, ASPNAT, NAGS, GOT1, OTC, ARG1, ASS1

Gene list: PMC11008464__F1
New insight into arginine and tryptophan metabolism in macrophage activation during tuberculosis (Pathway Figure Optical Character Recognition, )
Study: PMC11008464
Link: https://pfocr.wikipathways.org/figures/PMC11008464__F1.html
